Organism: Caenorhabditis elegans
Source: Alliance of Genome Resources disease annotations
Evidence codes: IEA electronic annotation

Associated genes (1):
- prkl-1 (LIM zinc-binding domain-containing protein): implicated via orthology, IEA based on PRICKLE1 (Hsa), Prickle1 (Mmu)

Disease: progressive myoclonus epilepsy 1B
An Unverricht-Lundborg syndrome that has material basis in homozygous or compound heterozygous mutation in the PRICKLE1 gene on chromosome 12q12.
Identifier: DOID:0111448
Synonyms: Epilepsy, progressive myoclonic 1B; EPM1B; Pme with Ataxia; PRICKLE1-RELATED CONDITION; PRICKLE1-related progressive myoclonic epilepsy with ataxia; PRICKLE1-related progressive myoclonus epilepsy with ataxia
Parent terms: is a autosomal recessive disease; is a Unverricht-Lundborg syndrome; is a Ataxia
